Organism: Homo sapiens
Source: Enrichr library InterPro Domains 2019
Set type: genes whose proteins contain a domain or belong to a family
Resource: https://www.ebi.ac.uk/interpro/

Genes (9):
SLC35E1, SLC35E2B, SLC35E2A, SLC35H1, SLC35D1, SLC35E4, SLC35D2, SLC35E3, SLC35C1

Gene set: Sugar phosphate transporter domain
